# C19orf53

Organism: Homo sapiens
Source: miEAA, miRTarBase mature

microRNAs (35):
hsa-let-7a-5p, hsa-let-7b-5p, hsa-let-7c-5p, hsa-let-7d-5p, hsa-let-7e-5p, hsa-let-7f-5p, hsa-let-7g-5p, hsa-let-7i-5p, hsa-miR-3689d, hsa-miR-4278, hsa-miR-4458, hsa-miR-4500, hsa-miR-4651, hsa-miR-4654, hsa-miR-4716-3p, hsa-miR-4769-5p, hsa-miR-4781-3p, hsa-miR-4802-5p, hsa-miR-5187-5p, hsa-miR-608, hsa-miR-6514-5p, hsa-miR-6728-5p, hsa-miR-6732-5p, hsa-miR-6735-3p, hsa-miR-6752-5p,
hsa-miR-6756-5p, hsa-miR-6766-5p, hsa-miR-6794-5p, hsa-miR-6805-5p, hsa-miR-6842-5p, hsa-miR-6851-5p, hsa-miR-6878-3p, hsa-miR-7110-5p, hsa-miR-8076, hsa-miR-98-5p
